Organism: Danio rerio
Source: FishEnrichr library GO Biological Process GeneRIF Predicted zscore
Set type: genes predicted for the term from their co-expression with genes already linked to it

Genes (104):
ajuba, akt2, alcamb, arf1, barx1, boc, cad, carm1, cdh2, cdkn1ca, cdon, cemip2, cers2b, col18a1a, col2a1b, col4a5, col4a6, crabp2a, cyp26c1, dag1, dbx1b, dla, dld, dlx1a, dlx2a,
dlx3b, dlx5a, e2f7, efnb2b, epha4a, ephb4a, ephb4b, ewsr1a, fbn3, fezf2, fgf3, fgfr1a, fgfr2, foxc1a, fras1, frem1b, frem3, fzd7a, gbx2, gli1, gli2a, gli2b, gpc4, greb1, gsc,
hapln1a, her8a, hes1, hey1, hgfa, hmcn2, hoxb1a, hoxd4a, id1, igf2bp1, inppl1a, isl2a, jam3b, lama1, lamb1a, mdka, meis1b, meis3, meox1, myf5, myh10, neurog1, nkx2.7, nog1, notch3,
nr2f1a, olig4, paics, pard6gb, pcdh18b, pitx3, plod1a, prpf8, qkia, sae1, sec31a, selenoh, selenon, serpinh1b, smarca4a, smarcc1a, smo, sox5, sox9a, sp9, sulf1, tfap2a, vangl2, wls, wnt5b,
yap1, ybx1, zbtb16a, zeb1b

Set: neural keel formation (GO:0014025)
